# PD227709

Organism: Homo sapiens
Source: Probes & Drugs

Targets (4):
- GAA (alpha glucosidase): biochemical pActivity 5.1
- TP53 (tumor protein p53): biochemical pActivity 4.9
- SMN1 (survival of motor neuron 1, telomeric): biochemical pActivity 4.5
- MAPT (microtubule associated protein tau): biochemical pActivity 5.8
